Phenotype: Psychosis
Organism: Homo sapiens
Source: Human Phenotype Ontology gene annotations
A condition characterized by changes in personality and thought patterns, often accompanied by hallucinations and delusional beliefs, is known as psychosis.
Identifier: HP:0000709
Parent terms: is a Abnormal psychotic pattern

Genes with this phenotype in their diseases (149):
- TMEM106B (transmembrane protein 106B): leukodystrophy, hypomyelinating, 16 (OMIM:617964, 1/4); Behavioral variant of frontotemporal dementia (ORPHA:275864, occasional)
- PDE11A (phosphodiesterase 11A): pigmented nodular adrenocortical disease, primary, 2 (OMIM:610475)
- DNASE1 (deoxyribonuclease 1): systemic lupus erythematosus (OMIM:152700)
- HLA-DRB1 (major histocompatibility complex, class II, DR beta 1): Narcolepsy type 1 (ORPHA:2073, very rare)
- DCAF17 (DDB1 and CUL4 associated factor 17): Woodhouse-Sakati syndrome (ORPHA:3464, occasional); Woodhouse-Sakati syndrome (OMIM:241080, occasional)
- FCGR2B (Fc gamma receptor IIb): systemic lupus erythematosus (OMIM:152700)
- HLA-DQB1 (major histocompatibility complex, class II, DQ beta 1): Narcolepsy type 1 (ORPHA:2073, very rare)
- LRRC7 (leucine rich repeat containing 7): autosomal dominant intellectual developmental disorder 77 (OMIM:621415, 1/1)
- NIT1 (nitrilase 1): brain small vessel disease 4 (OMIM:621313, 1/6)
- CHD2 (chromodomain helicase DNA binding protein 2): Lennox-Gastaut syndrome (ORPHA:2382, occasional)
- CHMP2B (charged multivesicular body protein 2B): Behavioral variant of frontotemporal dementia (ORPHA:275864, occasional)
- RRP12 (ribosomal RNA processing 12 homolog): Bilateral striopallidodentate calcinosis (ORPHA:1980, frequent)
- ALDH18A1 (aldehyde dehydrogenase 18 family member A1): Autosomal dominant spastic paraplegia type 9A (ORPHA:447753, occasional)
- TP53 (tumor protein p53): Cushing disease (ORPHA:96253, very rare)
- ASL (argininosuccinate lyase): Argininosuccinic aciduria (ORPHA:23, occasional)
- TTC19 (tetratricopeptide repeat domain 19): mitochondrial complex III deficiency nuclear type 2 (OMIM:615157)
- MECP2 (methyl-CpG binding protein 2): X-linked intellectual disability-psychosis-macroorchidism syndrome (OMIM:300055, 1/20)
- PSEN1 (presenilin 1): Behavioral variant of frontotemporal dementia (ORPHA:275864, occasional)
- ZDHHC9 (zDHHC palmitoyltransferase 9): Lujan-Fryns syndrome (ORPHA:776, occasional)
- TREM2 (triggering receptor expressed on myeloid cells 2): Behavioral variant of frontotemporal dementia (ORPHA:275864, occasional)
- MT-TL1 (mitochondrially encoded tRNA leucine 1 (UUA/G)): MELAS (ORPHA:550, frequent)
- MAPK10 (mitogen-activated protein kinase 10): Lennox-Gastaut syndrome (ORPHA:2382, occasional)
- MT-ND5 (mitochondrially encoded NADH dehydrogenase 5): MELAS (ORPHA:550, frequent)
- MT-TS1 (mitochondrially encoded tRNA serine 1 (UCN)): MELAS (ORPHA:550, frequent)
- CDH23 (cadherin related 23): Cushing disease (ORPHA:96253, very rare)
- SLC20A2 (solute carrier family 20 member 2): Bilateral striopallidodentate calcinosis (ORPHA:1980, frequent); basal ganglia calcification, idiopathic, 1 (OMIM:213600)
- PCDH19 (protocadherin 19): developmental and epileptic encephalopathy, 9 (OMIM:300088); PCDH19 clustering epilepsy (ORPHA:714652, very rare)
- MTHFR (methylenetetrahydrofolate reductase): Homocystinuria due to methylene tetrahydrofolate reductase deficiency (ORPHA:395, occasional)
- SLC6A19 (solute carrier family 6 member 19): Hartnup disease (OMIM:234500); Hartnup disease (ORPHA:2116, occasional)
- ATRX (ATRX chromatin remodeler): Cushing disease (ORPHA:96253, very rare)
- EIF3F (eukaryotic translation initiation factor 3 subunit F): intellectual developmental disorder, autosomal recessive 67 (OMIM:618295, 1/21)
- GCLC (glutamate-cysteine ligase catalytic subunit): Glutamate-cysteine ligase deficiency (ORPHA:33574, occasional)
- SPART (spartin): Autosomal recessive spastic paraplegia type 20 (ORPHA:101000, occasional)
- TWNK (twinkle mtDNA helicase): mitochondrial DNA depletion syndrome 7 (hepatocerebral type) (OMIM:271245)
- PUS3 (pseudouridine synthase 3): Severe growth deficiency-strabismus-extensive dermal melanocytosis-intellectual disability syndrome (ORPHA:488627, occasional)
- SIM1 (SIM bHLH transcription factor 1): SIM1-related Prader-Willi-like syndrome (ORPHA:398079, occasional)
- MT-TW (mitochondrially encoded tRNA tryptophan): MELAS (ORPHA:550, frequent)
- SNORD116-1 (small nucleolar RNA, C/D box 116-1): Prader-Willi syndrome (OMIM:176270, 18/92)
- EHMT1 (euchromatic histone lysine methyltransferase 1): Kleefstra syndrome 1 (OMIM:610253, 14/104)
- SPG11 (SPG11 vesicle trafficking associated, spatacsin): Autosomal recessive spastic paraplegia type 11 (ORPHA:2822, occasional)
- ZNF365 (zinc finger protein 365): Narcolepsy type 1 (ORPHA:2073, very rare)
- SCN1A (sodium voltage-gated channel alpha subunit 1): Lennox-Gastaut syndrome (ORPHA:2382, occasional)
- UNC13A (unc-13 homolog A): neurodevelopmental disorder with speech delay, movement abnormalities, and seizures (OMIM:621456, 1/1)
- JAM2 (junctional adhesion molecule 2): Bilateral striopallidodentate calcinosis (ORPHA:1980, frequent); basal ganglia calcification, idiopathic, 1 (OMIM:213600)
- CBS (cystathionine beta-synthase): Homocystinuria due to cystathionine beta-synthase deficiency (ORPHA:394, occasional)
- DNM1 (dynamin 1): Lennox-Gastaut syndrome (ORPHA:2382, occasional)
- EPM2A (EPM2A glucan phosphatase, laforin): myoclonic epilepsy of Lafora 1 (OMIM:254780)
- SQSTM1 (sequestosome 1): Behavioral variant of frontotemporal dementia (ORPHA:275864, occasional)
- TNFSF4 (TNF superfamily member 4): Narcolepsy type 1 (ORPHA:2073, very rare)
- MT-TF (mitochondrially encoded tRNA phenylalanine): MELAS (ORPHA:550, frequent)
- GRN (granulin precursor): Behavioral variant of frontotemporal dementia (ORPHA:275864, occasional)
- MKRN3-AS1 (MKRN3 antisense RNA 1): Prader-Willi syndrome (OMIM:176270, 18/92)
- MAPT (microtubule associated protein tau): Behavioral variant of frontotemporal dementia (ORPHA:275864, occasional)
- PPOX (protoporphyrinogen oxidase): variegate porphyria (OMIM:176200)
- SOBP (sine oculis binding protein homolog): impaired intellectual development, anterior maxillary protrusion, and strabismus (OMIM:613671, 1/7)
- OCA2 (OCA2 melanosomal transmembrane protein): Prader-Willi syndrome due to paternal deletion of 15q11q13 type 2 (ORPHA:177904, frequent); Prader-Willi syndrome due to paternal deletion of 15q11q13 type 1 (ORPHA:177901, frequent); Prader-Willi syndrome due to maternal uniparental disomy of chromosome 15 (ORPHA:98754, frequent)
- SNHG14 (small nucleolar RNA host gene 14): Prader-Willi syndrome (OMIM:176270, 18/92)
- FCGR2A (Fc gamma receptor IIa): systemic lupus erythematosus (OMIM:152700)
- CMPK2 (cytidine/uridine monophosphate kinase 2): Bilateral striopallidodentate calcinosis (ORPHA:1980, frequent)
- ALDH5A1 (aldehyde dehydrogenase 5 family member A1): succinic semialdehyde dehydrogenase deficiency (OMIM:271980)
- ATXN7 (ataxin 7): Spinocerebellar ataxia type 7 (ORPHA:94147, occasional)
- MT-CO3 (mitochondrially encoded cytochrome c oxidase III): MELAS (ORPHA:550, frequent)
- TRRAP (transformation/transcription domain associated protein): developmental delay with or without dysmorphic facies and autism (OMIM:618454, 1/1)
- CUX2 (cut like homeobox 2): Lennox-Gastaut syndrome (ORPHA:2382, occasional)
- MMACHC (metabolism of cobalamin associated C): Methylmalonic acidemia with homocystinuria, type cblC (ORPHA:79282, very rare)
- MAGEL2 (MAGE family member L2): Prader-Willi syndrome (OMIM:176270, 18/92); Prader-Willi syndrome due to paternal deletion of 15q11q13 type 2 (ORPHA:177904, frequent); Prader-Willi syndrome due to paternal deletion of 15q11q13 type 1 (ORPHA:177901, frequent); 2 more
- RPS6KA3 (ribosomal protein S6 kinase A3): Symptomatic form of Coffin-Lowry syndrome in female carriers (ORPHA:276630, occasional)
- SNRPN (small nuclear ribonucleoprotein polypeptide N): Prader-Willi syndrome due to paternal deletion of 15q11q13 type 2 (ORPHA:177904, frequent); Prader-Willi syndrome due to paternal deletion of 15q11q13 type 1 (ORPHA:177901, frequent); Prader-Willi syndrome due to maternal uniparental disomy of chromosome 15 (ORPHA:98754, frequent)
- NDP (norrin cystine knot growth factor NDP): Norrie disease (OMIM:310600); Norrie disease (ORPHA:649, frequent)
- H4C3 (H4 clustered histone 3): Tessadori-van Haaften neurodevelopmental syndrome 1 (OMIM:619758, 1/3)
- MKRN3 (makorin ring finger protein 3): Prader-Willi syndrome (OMIM:176270, 18/92)
- SRCAP (Snf2 related CREBBP activator protein): developmental delay, hypotonia, musculoskeletal defects, and behavioral abnormalities (OMIM:619595, 4/30)
- MT-ND4 (mitochondrially encoded NADH dehydrogenase 4): MELAS (ORPHA:550, frequent)
- PAK3 (p21 (RAC1) activated kinase 3): intellectual developmental disorder, X-linked 30 (OMIM:300558, 1/5)
- PDGFB (platelet derived growth factor subunit B): basal ganglia calcification, idiopathic, 5 (OMIM:615483, 3/31); Bilateral striopallidodentate calcinosis (ORPHA:1980, frequent); basal ganglia calcification, idiopathic, 1 (OMIM:213600)
- SLC25A13 (solute carrier family 25 member 13): Citrullinemia type II (ORPHA:247585, occasional)
- MT-CO2 (mitochondrially encoded cytochrome c oxidase II): MELAS (ORPHA:550, frequent)
- PRNP (prion protein (Kanno blood group)): Gerstmann-Straussler-Scheinker syndrome (OMIM:137440)
- NPC2 (NPC intracellular cholesterol transporter 2): Niemann-Pick disease, type C2 (OMIM:607625)
- MOG (myelin oligodendrocyte glycoprotein): Narcolepsy type 1 (ORPHA:2073, very rare)
- ZFYVE26 (zinc finger FYVE-type containing 26): hereditary spastic paraplegia 15 (OMIM:270700)
- CACNA1A (calcium voltage-gated channel subunit alpha1 A): Lennox-Gastaut syndrome (ORPHA:2382, occasional); migraine, familial hemiplegic, 1 (OMIM:141500)
- STAT4 (signal transducer and activator of transcription 4): Pediatric systemic lupus erythematosus (ORPHA:93552, occasional)
- VCP (valosin containing protein): Behavioral variant of frontotemporal dementia (ORPHA:275864, occasional)
- BRAF (B-Raf proto-oncogene, serine/threonine kinase): Cushing disease (ORPHA:96253, very rare)
- CHD8 (chromodomain helicase DNA binding protein 8): intellectual developmental disorder with autism and macrocephaly (OMIM:615032, 3/26)
- DNMT1 (DNA methyltransferase 1): autosomal dominant cerebellar ataxia, deafness and narcolepsy (OMIM:604121, 3/4)
- WARS2 (tryptophanyl tRNA synthetase 2, mitochondrial): parkinsonism-dystonia 3, childhood-onset (OMIM:619738, 2/6)
- GABRB3 (gamma-aminobutyric acid type A receptor subunit beta3): Lennox-Gastaut syndrome (ORPHA:2382, occasional)
- NPC1 (NPC intracellular cholesterol transporter 1): Niemann-Pick disease, type C1 (OMIM:257220)
- TREX1 (three prime repair exonuclease 1): Retinal vasculopathy with cerebral leukoencephalopathy and systemic manifestations (ORPHA:247691, occasional); systemic lupus erythematosus (OMIM:152700)
- TPM2 (tropomyosin 2): congenital myopathy 23 (OMIM:609285, 3/8)
- MED12 (mediator complex subunit 12): Lujan-Fryns syndrome (ORPHA:776, occasional); intellectual developmental disorder, X-linked, syndromic, Lujan-Fryns type (OMIM:309520)
- ATP7B (ATPase copper transporting beta): Wilson disease (ORPHA:905, occasional)
- USP8 (ubiquitin specific peptidase 8): Cushing disease (ORPHA:96253, very rare)
- MT-ND6 (mitochondrially encoded NADH dehydrogenase 6): MELAS (ORPHA:550, frequent)
- VPS13A (vacuolar protein sorting 13 homolog A): VPS13A-related neurodegenerative disease (OMIM:200150)
- MT-TS2 (mitochondrially encoded tRNA serine 2 (AGU/C)): MELAS (ORPHA:550, frequent)
- ACADS (acyl-CoA dehydrogenase short chain): short chain acyl-CoA dehydrogenase deficiency (OMIM:201470, 2/7)
- PAH (phenylalanine hydroxylase): phenylketonuria (OMIM:261600)
- MMADHC (metabolism of cobalamin associated D): methylmalonic aciduria and homocystinuria type cblD (OMIM:277410, 1/1)
- MYORG (myogenesis regulating glycosidase): Bilateral striopallidodentate calcinosis (ORPHA:1980, frequent); basal ganglia calcification, idiopathic, 1 (OMIM:213600); basal ganglia calcification, idiopathic, 7, autosomal recessive (OMIM:618317, very rare)
- IRAK1 (interleukin 1 receptor associated kinase 1): Pediatric systemic lupus erythematosus (ORPHA:93552, occasional)
- PRDM8 (PR/SET domain 8): early-onset Lafora body disease (OMIM:616640)
- BRD4 (bromodomain containing 4): Cornelia de Lange syndrome 6 (OMIM:620568, 1/11)
- PANK2 (pantothenate kinase 2): Atypical pantothenate kinase-associated neurodegeneration (ORPHA:216873, very rare)
- MT-ND1 (mitochondrially encoded NADH dehydrogenase 1): MELAS (ORPHA:550, frequent)
- SNORD115-1 (small nucleolar RNA, C/D box 115-1): Prader-Willi syndrome (OMIM:176270, 18/92)
- HCRT (hypocretin neuropeptide precursor): Narcolepsy type 1 (ORPHA:2073, very rare)
- UPF3B (UPF3B regulator of nonsense mediated mRNA decay): Lujan-Fryns syndrome (ORPHA:776, occasional)
- SMAD4 (SMAD family member 4): Myhre syndrome (OMIM:139210, 2/12)
- PDGFRB (platelet derived growth factor receptor beta): Bilateral striopallidodentate calcinosis (ORPHA:1980, frequent); basal ganglia calcification, idiopathic, 1 (OMIM:213600)
- RFC4 (replication factor C subunit 4): Morimoto-Ryu-Malicdan neuromuscular syndrome (OMIM:621010, 1/1)
- TBC1D7 (TBC1 domain family member 7): macrocephaly/megalencephaly syndrome, autosomal recessive (OMIM:248000, 2/2)
- FTL (ferritin light chain): Neuroferritinopathy (ORPHA:157846, very rare)
- NPAP1 (nuclear pore associated protein 1): Prader-Willi syndrome (OMIM:176270, 18/92)
- PWRN1 (Prader-Willi region non-protein coding RNA 1): Prader-Willi syndrome (OMIM:176270, 18/92)
- NOTCH3 (notch receptor 3): cerebral arteriopathy, autosomal dominant, with subcortical infarcts and leukoencephalopathy, type 1 (OMIM:125310, 1/1)
- NDN (necdin, MAGE family member): Prader-Willi syndrome due to paternal deletion of 15q11q13 type 2 (ORPHA:177904, frequent); Prader-Willi syndrome due to paternal deletion of 15q11q13 type 1 (ORPHA:177901, frequent); Prader-Willi syndrome due to maternal uniparental disomy of chromosome 15 (ORPHA:98754, frequent)
- NR3C1 (nuclear receptor subfamily 3 group C member 1): Cushing disease (ORPHA:96253, very rare)
- SAT1 (spermidine/spermine N1-acetyltransferase 1): Pediatric systemic lupus erythematosus (ORPHA:93552, occasional)
- KDM6B (lysine demethylase 6B): neurodevelopmental disorder with coarse facies and mild distal skeletal abnormalities (OMIM:618505, 4/49)
- KCNT1 (potassium sodium-activated channel subfamily T member 1): autosomal dominant nocturnal frontal lobe epilepsy 5 (OMIM:615005, occasional)
- ABCD1 (ATP binding cassette subfamily D member 1): adrenoleukodystrophy (OMIM:300100)
- HERC2 (HECT and RLD domain containing E3 ubiquitin protein ligase 2): Prader-Willi syndrome (OMIM:176270, 18/92)
- MT-TH (mitochondrially encoded tRNA histidine): MELAS (ORPHA:550, frequent)
- SLC12A6 (solute carrier family 12 member 6): agenesis of the corpus callosum with peripheral neuropathy (OMIM:218000)
- KCNN2 (potassium calcium-activated channel subfamily N member 2): neurodevelopmental disorder with or without variable movement or behavioral abnormalities (OMIM:619725, 1/10)
- WFS1 (wolframin ER transmembrane glycoprotein): Wolfram-like syndrome (ORPHA:411590, very frequent)
- SPP1 (secreted phosphoprotein 1): Pediatric systemic lupus erythematosus (ORPHA:93552, occasional)
- CLN3 (CLN3 lysosomal/endosomal transmembrane protein, battenin): neuronal ceroid lipofuscinosis 3 (OMIM:204200)
- XPR1 (xenotropic and polytropic retrovirus receptor 1): Bilateral striopallidodentate calcinosis (ORPHA:1980, frequent); basal ganglia calcification, idiopathic, 1 (OMIM:213600)
- JARID2 (jumonji and AT-rich interaction domain containing 2): developmental delay with variable intellectual disability and dysmorphic facies (OMIM:620098, 1/16)
- P2RY11 (purinergic receptor P2Y11): Narcolepsy type 1 (ORPHA:2073, very rare)
- USP48 (ubiquitin specific peptidase 48): Cushing disease (ORPHA:96253, very rare)
- CPOX (coproporphyrinogen oxidase): Hereditary coproporphyria (ORPHA:79273, occasional)
- CLTRN (collectrin, amino acid transport regulator): Hartnup disease (ORPHA:2116, occasional)
- PRKAR1A (protein kinase cAMP-dependent type I regulatory subunit alpha): pigmented nodular adrenocortical disease, primary, 1 (OMIM:610489)
- MT-TQ (mitochondrially encoded tRNA glutamine): MELAS (ORPHA:550, frequent)
- NAA60 (N-alpha-acetyltransferase 60, NatF catalytic subunit): basal ganglia calcification, idiopathic, 9, autosomal recessive (OMIM:620786, 1/10); Bilateral striopallidodentate calcinosis (ORPHA:1980, frequent); basal ganglia calcification, idiopathic, 1 (OMIM:213600)
- PRORP (protein only RNase P catalytic subunit): combined oxidative phosphorylation deficiency 54 (OMIM:619737, 1/8)
- CTSH (cathepsin H): Narcolepsy type 1 (ORPHA:2073, very rare)
- PWAR1 (Prader Willi/Angelman region RNA 1): Prader-Willi syndrome (OMIM:176270, 18/92)
- MT-CO1 (mitochondrially encoded cytochrome c oxidase I): MELAS (ORPHA:550, frequent)
- AARS2 (alanyl-tRNA synthetase 2, mitochondrial): leukoencephalopathy, progressive, with ovarian failure (OMIM:615889, 1/6)
- PIDD1 (p53-induced death domain protein 1): intellectual developmental disorder, autosomal recessive 75, with neuropsychiatric features and variant lissencephaly (OMIM:619827, 3/12)
- ZMYM2 (zinc finger MYM-type containing 2): neurodevelopmental-craniofacial syndrome with variable renal and cardiac abnormalities (OMIM:619522, 1/19)
- ITM2B (integral membrane protein 2B): ITM2B-related cerebral amyloid angiopathy 2 (OMIM:117300)
- GNAS (GNAS complex locus): ACTH-independent macronodular adrenal hyperplasia 1 (OMIM:219080)

Genes in whose patients this phenotype was looked for and not seen (3):
- RNU2-2 (RNA, U2 small nuclear 2): developmental and epileptic encephalopathy 119 (OMIM:621304, 0/7)
- RNU5B-1 (RNA, U5B small nuclear 1): neurodevelopmental disorder with seizures and joint laxity (OMIM:621302, 0/6)
- WFS1 : Wolfram-like syndrome (OMIM:614296, 0/3)
